# CLOTRIMAZOLE

Organism: Homo sapiens
Source: DGIdb

Targets (35):
- ADRB2 (adrenoceptor beta 2): DTC
- AR (androgen receptor): DTC
- ATXN2 (ataxin 2): DTC
- AVPR2 (arginine vasopressin receptor 2): DTC
- BAZ2B (bromodomain adjacent to zinc finger domain 2B): DTC
- CBX1 (chromobox 1): DTC
- CDK1 (cyclin dependent kinase 1): DTC
- CFL1 (cofilin 1): DTC
- CXCR2 (C-X-C motif chemokine receptor 2): TTD
- CYP1A2 (cytochrome P450 family 1 subfamily A member 2): DTC
- CYP2C19 (cytochrome P450 family 2 subfamily C member 19): DTC
- CYP2C9 (cytochrome P450 family 2 subfamily C member 9): DTC
- CYP2D6 (cytochrome P450 family 2 subfamily D member 6 (gene/pseudogene)): DTC
- CYP3A4 (cytochrome P450 family 3 subfamily A member 4): DTC
- CYTH2 (cytohesin 2): DTC
- GLP1R (glucagon like peptide 1 receptor): DTC
- GMNN (geminin DNA replication inhibitor): DTC
- HIF1A (hypoxia inducible factor 1 subunit alpha): DTC
- HSP90AA1 (heat shock protein 90 alpha family class A member 1): DTC
- JUN (Jun proto-oncogene, AP-1 transcription factor subunit): DTC
- KCNH2 (potassium voltage-gated channel subfamily H member 2): DTC
- KCNN4 (potassium calcium-activated channel subfamily N member 4): blocker; GuideToPharmacology
- KDM4A (lysine demethylase 4A): DTC
- MAPK1 (mitogen-activated protein kinase 1): DTC
- NPSR1 (neuropeptide S receptor 1): DTC
- NR1I2 (nuclear receptor subfamily 1 group I member 2): agonist; GuideToPharmacology, PharmGKB
- NR1I3 (nuclear receptor subfamily 1 group I member 3): inhibitor; DTC, GuideToPharmacology
- PPARD (peroxisome proliferator activated receptor delta): DTC
- RAPGEF4 (Rap guanine nucleotide exchange factor 4): DTC
- THPO (thrombopoietin): DTC
- TP53 (tumor protein p53): DTC
- TRPM2 (transient receptor potential cation channel subfamily M member 2): blocker; GuideToPharmacology
- TRPM4 (transient receptor potential cation channel subfamily M member 4): inhibitor; GuideToPharmacology
- TRPM8 (transient receptor potential cation channel subfamily M member 8): blocker; GuideToPharmacology
- TSHR (thyroid stimulating hormone receptor): DTC
